# Oxoglutarate dehydrogenase complex variants (OGDH-CV)

Organism: Drosophila melanogaster
Source: FlyBase gene groups

Oxoglutarate dehydrogenase complex - ogdh2 variant (OGDH-T) (3):
- CG33791 (uncharacterized protein)
- CG5214 (uncharacterized protein)
- Dld

Oxoglutarate dehydrogenase complex - ogdh1 variant (OGDH-C) (3):
CG5214, Dld, Ogdh

Identifier: FBgg0001874
Parent terms: subgroup of Mitochondrial alpha-ketoacid dehydrogenase complexes (MKDC)
Child terms with annotated genes: Oxoglutarate dehydrogenase complex - ogdh2 variant (OGDH-T) (3); Oxoglutarate dehydrogenase complex - ogdh1 variant (OGDH-C) (3)
